GO term: M band
Species: Canis lupus familiaris
Database: Gene Ontology annotations
Description: The midline of aligned thick filaments in a sarcomere; location of specific proteins that link thick filaments. Depending on muscle type the M band consists of different numbers of M lines.
Identifier: GO:0031430
Synonyms: M disc; mesophragma
Parent terms: is a cellular anatomical structure; part of A band
Aspect: cellular component
Evidence codes: IBA biological aspect of ancestor; IEA electronic annotation

Genes annotated directly (1):
- LMOD2 (leiomodin 2): colocalizes with, IBA; IEA | located in, IEA

Genes annotated directly: located in, IEA (11):
MYOM2, MYBPC1, MYBPHL, SMTNL1, SPTBN1, PPP2R5A, LRRC39, NBR1, A0A8I3PVT0, TRIM63, CMYA5

Genes annotated directly: is active in, IBA | located in, IEA (10):
MYBPH, KLHL41, SMPX, MYOM3, MYBPC3, LMOD3, MYOM1, IGSF22, TTN, MYBPC2
